Norovirus Hu/GII-4/CGMH10/2006/TW full_polyprotein 1..1699
Homo sapiens, Enrichr library Virus-Host PPI P-HIPSTer 2020

Set type: human proteins that interact, or are predicted to interact, with a virus or viral protein
Resource: http://phipster.org/

Genes (53):
- TRAF2 (TNF receptor associated factor 2)
- CD8A (CD8 subunit alpha)
- CALR (calreticulin)
- FN1 (fibronectin 1)
- SRPK2 (SRSF protein kinase 2)
- TERF2 (telomeric repeat binding factor 2)
- EVL (Enah/Vasp-like)
- VARS1 (valyl-tRNA synthetase 1)
- GSK3B (glycogen synthase kinase 3 beta)
- YWHAB (tyrosine 3-monooxygenase/tryptophan 5-monooxygenase activation protein beta)
- F2 (coagulation factor II, thrombin)
- LILRB1 (leukocyte immunoglobulin like receptor B1)
- YWHAQ (tyrosine 3-monooxygenase/tryptophan 5-monooxygenase activation protein theta)
- TRIB3 (tribbles pseudokinase 3)
- PKM (pyruvate kinase M1/2)
- BAG3 (BAG cochaperone 3)
- YWHAH (tyrosine 3-monooxygenase/tryptophan 5-monooxygenase activation protein eta)
- PFAS (phosphoribosylformylglycinamidine synthase)
- YWHAZ (tyrosine 3-monooxygenase/tryptophan 5-monooxygenase activation protein zeta)
- ESR1 (estrogen receptor 1)
- HSP90AA1 (heat shock protein 90 alpha family class A member 1)
- VCAM1 (vascular cell adhesion molecule 1)
- EZR (ezrin)
- NPM1 (nucleophosmin 1)
- SRC (SRC proto-oncogene, non-receptor tyrosine kinase)
- BRCA1 (BRCA1 DNA repair associated)
- STAT3 (signal transducer and activator of transcription 3)
- CBX5 (chromobox 5)
- YWHAE (tyrosine 3-monooxygenase/tryptophan 5-monooxygenase activation protein epsilon)
- CUL1 (cullin 1)
- SUMO2 (small ubiquitin like modifier 2)
- VCP (valosin containing protein)
- MSN (moesin)
- DIAPH1 (diaphanous related formin 1)
- SQSTM1 (sequestosome 1)
- ABL1 (ABL proto-oncogene 1, non-receptor tyrosine kinase)
- EP300 (EP300 lysine acetyltransferase)
- ATM (ATM serine/threonine kinase)
- CUL3 (cullin 3)
- TAP2 (transporter 2, ATP binding cassette subfamily B member)
- HSP90AB1 (heat shock protein 90 alpha family class B member 1)
- STAT1 (signal transducer and activator of transcription 1)
- CSNK2A1 (casein kinase 2 alpha 1)
- TP53 (tumor protein p53)
- SFN (stratifin)
- CDK2 (cyclin dependent kinase 2)
- TERF1 (telomeric repeat binding factor 1)
- PLEC (plectin)
- GRB2 (growth factor receptor bound protein 2)
- APP (amyloid beta precursor protein)
- YWHAG (tyrosine 3-monooxygenase/tryptophan 5-monooxygenase activation protein gamma)
- FASLG (Fas ligand)
- CTNNB1 (catenin beta 1)
